circadian regulation of translation
Bos taurus, Gene Ontology annotations

Any process that modulates the frequency, rate or extent of mRNA translation with a regularity of approximately 24 hours.

Identifier: GO:0097167
Synonyms: regulation of mRNA translation in response to circadian clock
Parent terms: is a regulation of translation; is a circadian rhythm
Aspect: biological process
Evidence codes: IEA electronic annotation; ISS sequence or structural similarity

Genes annotated directly (2):
- HNRNPD (heterogeneous nuclear ribonucleoprotein D): involved in, IEA
- RBM4 (RNA binding motif protein 4): involved in, ISS; IEA
